Organism: Xenopus laevis
Source: Gene Ontology annotations
Aspect: molecular function
Evidence codes: IEA electronic annotation

Genes annotated directly (3):
- azin2.S (antizyme inhibitor 2 S homeolog): enables, IEA
- odc1.L: enables, IEA
- odc1.S: enables, IEA

GO term: ornithine decarboxylase activity
Catalysis of the reaction: L-ornithine + H+ = CO2 + putrescine.
Identifier: GO:0004586
Parent terms: is a carboxy-lyase activity
